Organism: Mus musculus
Source: singleCellBase
Tissue: Epithelium

Markers, PMID 30069044 (1):
Rgs13

Markers, PMID 32404436 (1):
Cd44

Cell type: Tuft cells, Epithelium
Papers: A revised airway epithelial hierarchy includes CFTR-expressing ionocytes | TMPRSS2 and TMPRSS4 promote SARS-CoV-2 infection of Human small intestinal enterocytes
